Skeletal dysplasia-T-cell immunodeficiency-developmental delay syndrome
Homo sapiens, Orphanet rare diseases and associated genes

A rare genetic multiple congenital anomalies/dysmorphic syndrome characterized by the association of developmental delay, variable intellectual disability, skeletal dysplasia, and in many cases T-cell immunodeficiency and other immunologic abnormalities. Skeletal findings include short stature, anomalies of the long bones, hands and feet, and pelvis, platyspondyly, cervical malformation, and pectus excavatum. Dysmorphic facial features, such as coarse face, hypertelorism, and broad nasal tip, may be present. Additional reported manifestations are seizures, hyperreflexia, nystagmus, and muscular hypotonia, as well as multiple liver cysts.

Identifier: ORPHA:508533
Parent terms: is a Spondylodysplastic dysplasia; is a Multiple congenital anomalies/dysmorphic syndrome-intellectual disability; is a Genetic multiple congenital anomalies/dysmorphic syndrome-intellectual disability; is a Immuno-osseous dysplasia

Associated genes (1):
- EXTL3 (exostosin like glycosyltransferase 3): disease-causing germline mutation(s), PMID:28132690 PMID:28148688
